Organism: Danio rerio
Source: Alliance of Genome Resources curated wild-type expression
Aspect: zebrafish anatomy

Genes expressed here (30):
- adamts16 (ADAM metallopeptidase with thrombospondin type 1 motif, 16): (Hatching:Long-pec, RNA in situ) PMID:29625437; (Pharyngula:Prim-25, RNA in situ) PMID:29625437
- aldh1a2 (aldehyde dehydrogenase 1 family, member A2): (Hatching:Long-pec, RNA in situ) PMID:23165295
- alx1 (ALX homeobox 1): (Hatching:Long-pec, RNA in situ) PMID:23059813; (Pharyngula:Prim-5, RNA in situ) PMID:23059813
- alx3 (ALX homeobox 3): (Pharyngula:Prim-5, RNA in situ) PMID:23059813; (Hatching:Long-pec, RNA in situ) PMID:23059813
- alx4a (ALX homeobox 4a): (Pharyngula:Prim-5, RNA in situ) PMID:23059813
- cpamd8 (C3 and PZP like alpha-2-macroglobulin domain containing 8): (Larval:Day 4, immunohistochemistry) PMID:32274568
- eya2 (EYA transcriptional coactivator and phosphatase 2): (Pharyngula:Prim-15, RNA in situ) PMID:21555593; (Pharyngula:Prim-25, RNA in situ) PMID:19500562
- fgfr1a (fibroblast growth factor receptor 1a): (Hatching:Pec-fin, RNA in situ) PMID:23850987; (Larval:Protruding-mouth, RNA in situ) PMID:23850987; 1 more
- fgfr1b (fibroblast growth factor receptor 1b): (Larval:Protruding-mouth, RNA in situ) PMID:23850987; (Hatching:Long-pec, RNA in situ) PMID:23850987; 1 more
- fgfr2 (fibroblast growth factor receptor 2): (Hatching:Pec-fin, RNA in situ) PMID:23850987; (Larval:Protruding-mouth, RNA in situ) PMID:23850987
- fgfr3 (fibroblast growth factor receptor 3): (Hatching:Long-pec, RNA in situ) PMID:23850987
- fgfr4 (fibroblast growth factor receptor 4): (Larval:Protruding-mouth, RNA in situ) PMID:23850987; (Hatching:Pec-fin, RNA in situ) PMID:23850987
- foxc1a (forkhead box C1a): (Hatching:Long-pec, RNA in situ) PMID:28681995; (Hatching:Long-pec, RNA in situ) PMID:19458328; 8 more
- foxc1b (forkhead box C1b): (Larval:Day 4, RNA in situ) PMID:19458328; (Pharyngula:Prim-25, RNA in situ) PMID:19458328; 4 more
- lmx1ba (LIM homeobox transcription factor 1, beta a): (Pharyngula:Prim-5, RNA in situ) PMID:19500562
- lmx1bb (LIM homeobox transcription factor 1, beta b): (Pharyngula:Prim-5, RNA in situ) PMID:19500562; (Pharyngula:Prim-25, RNA in situ) PMID:19500562; 1 more
- myod1 (myogenic differentiation 1): (Hatching:Long-pec, RNA in situ) PMID:22125274
- nid1b (nidogen 1b): (Pharyngula:Prim-5, RNA in situ) PMID:31988185
- nid2a (nidogen 2a (osteonidogen)): (Pharyngula:Prim-5, RNA in situ) PMID:31988185
- optn (optineurin): (Larval:Day 5, RNA in situ) PMID:26740941
- pdgfaa (platelet-derived growth factor alpha polypeptide a): (Pharyngula:Prim-15, RNA in situ) PMID:35034853
- pitx2 (paired-like homeodomain 2): (Hatching:Long-pec, RNA in situ) PMID:23165295; (Hatching:Long-pec, RNA in situ) PMID:28681995; 4 more
- slc13a3 (solute carrier family 13 member 3): (Pharyngula:Prim-5, RNA in situ) PMID:21873665
- sod1 (superoxide dismutase 1, soluble): (Pharyngula:Prim-25, RNA in situ) PMID:28681995
- sod2 (superoxide dismutase 2, mitochondrial): (Pharyngula:Prim-25, RNA in situ) PMID:28681995
- sod3b (superoxide dismutase 3, extracellular b): (Pharyngula:Prim-25, RNA in situ) PMID:28681995
- tgfb2 (transforming growth factor, beta 2): (Pharyngula:Prim-15, RNA in situ) PMID:29593116
- tln1 (talin 1): (Pharyngula:Prim-15, RNA in situ) PMID:27634568
- twist1a (twist family bHLH transcription factor 1a): (Pharyngula:Prim-5, RNA in situ) PMID:21555593
- znf703 (zinc finger protein 703): (Pharyngula:Prim-5, RNA in situ) PMID:25004007; (Pharyngula:Prim-5, RNA in situ) PMID:21555593; 1 more

Structure: periocular mesenchyme
Head mesenchyme surrounding the immature eye that  gives rise to specialized structures of the anterior segment of the eye.
Identifier: ZFA:0005572
Parent terms: is a head mesenchyme
